Organism: Danio rerio
Source: Gene Ontology annotations
Aspect: molecular function
Evidence codes: IBA biological aspect of ancestor; IEA electronic annotation

Genes annotated directly (1):
- gmps: enables, IEA; IBA

GO term: GMP synthase activity
Catalysis of the reaction: ATP + XMP + NH4+ = AMP + diphosphate + GMP + 2H+.
Identifier: GO:0003921
Parent terms: is a ligase activity, forming carbon-nitrogen bonds; part of GMP synthase (glutamine-hydrolyzing) activity
